Organism: Gallus gallus
Source: miEAA, miRBase Seed family mature

microRNAs (1):
gga-miR-1598

microRNA set: UGGUAGC
